GO term: regulation of timing of anagen
Species: Mus musculus
Database: Gene Ontology annotations
Description: Any process that modulates the frequency, rate or extent of timing of anagen, the growth phase of the hair cycle.
Identifier: GO:0051884
Parent terms: is a regulation of hair follicle maturation
Regulates: regulates anagen
Child terms with annotated genes: positive regulation of timing of anagen (2); negative regulation of timing of anagen (2)
Aspect: biological process
Evidence codes: IDA direct assay

Genes annotated directly (1):
- Ctnnb1 (catenin beta 1): involved in, IDA PMID:24681597

Further genes annotated to more specific terms (4):
- Fermt1 (fermitin family member 1)
- Gsdma3 (gasdermin A3)
- Wnt10b (WNT family member 10B)
- Wnt5a (WNT family member 5A)
